cardiomyopathy
Mus musculus (genes given as human orthologs), Harmonizome dataset MPO Gene-Phenotype Associations

A group of diseases in which the dominant feature is the involvement of the CARDIAC MUSCLE itself. Cardiomyopathies are classified according to their predominant pathophysiological features (DILATED CARDIOMYOPATHY; HYPERTROPHIC CARDIOMYOPATHY; RESTRICTIVE CARDIOMYOPATHY) or their etiological/pathological factors (CARDIOMYOPATHY, ALCOHOLIC; ENDOCARDIAL FIBROELASTOSIS).. A disease of the heart muscle or myocardium proper. Cardiomyopathies may be classified as either primary or secondary, on the basis of etiology, or on the pathophysiology of the lesion: hypertrophic, dilated, or restrictive. (Experimental Factor Ontology, EFO_0000318)

Link: http://www.informatics.jax.org/searches/Phat.cgi?id=MP:0005330
Set type: phenotype
Association: gene-phenotype associations from phenotyping studies of knockout mice
Measurement: association by various assays depending on phenotype

Genes (72):
- ABCA1 (ATP binding cassette subfamily A member 1)
- ABCA5 (ATP binding cassette subfamily A member 5)
- ABCG5 (ATP binding cassette subfamily G member 5)
- ACADM (acyl-CoA dehydrogenase medium chain)
- ACADVL (acyl-CoA dehydrogenase very long chain)
- ACAN (aggrecan)
- BIN1 (bridging integrator 1)
- CALR (calreticulin)
- CAV1 (caveolin 1)
- CAV3 (caveolin 3)
- CCN3 (cellular communication network factor 3)
- CHD2 (chromodomain helicase DNA binding protein 2)
- COX7A1 (cytochrome c oxidase subunit 7A1)
- CSRP3 (cysteine and glycine rich protein 3)
- CTNNA3 (catenin alpha 3)
- DES (desmin)
- DTNA (dystrobrevin alpha)
- FKBP1A (FKBP prolyl isomerase 1A)
- FNIP1 (folliculin interacting protein 1)
- GAA (alpha glucosidase)
- GJA5 (gap junction protein alpha 5)
- GLA (galactosidase alpha)
- HADHB (hydroxyacyl-CoA dehydrogenase trifunctional multienzyme complex subunit beta)
- HBEGF (heparin binding EGF like growth factor)
- HEXIM1 (HEXIM P-TEFb complex subunit 1)
- HEY2 (hes related family bHLH transcription factor with YRPW motif 2)
- IGHMBP2 (immunoglobulin mu DNA binding protein 2)
- IRX4 (iroquois homeobox 4)
- KLF15 (KLF transcription factor 15)
- KRAS (KRas proto-oncogene, GTPase)
- LAMA4 (laminin subunit alpha 4)
- LARGE1 (LARGE xylosyl- and glucuronyltransferase 1)
- LDB3 (LIM domain binding 3)
- LMNA (lamin A/C)
- LTBP4 (latent transforming growth factor beta binding protein 4)
- LY6E (lymphocyte antigen 6 family member E)
- MCOLN1 (mucolipin TRP cation channel 1)
- MED30 (mediator complex subunit 30)
- MT-CO1 (mitochondrially encoded cytochrome c oxidase I)
- MYBPC3 (myosin binding protein C3)
- MYH10 (myosin heavy chain 10)
- MYH11 (myosin heavy chain 11)
- MYH6 (myosin heavy chain 6)
- MYL2 (myosin light chain 2)
- MYO6 (myosin VI)
- MYOZ2 (myozenin 2)
- NGF (nerve growth factor)
- ODAD2 (outer dynein arm docking complex subunit 2)
- OPA3 (outer mitochondrial membrane lipid metabolism regulator OPA3)
- PDLIM3 (PDZ and LIM domain 3)
- PDLIM5 (PDZ and LIM domain 5)
- POLD1 (DNA polymerase delta 1, catalytic subunit)
- PPARA (peroxisome proliferator activated receptor alpha)
- PPP1R13L (protein phosphatase 1 regulatory subunit 13 like)
- PTPN11 (protein tyrosine phosphatase non-receptor type 11)
- RAF1 (Raf-1 proto-oncogene, serine/threonine kinase)
- RFX3 (regulatory factor X3)
- RYR2 (ryanodine receptor 2)
- SGCA (sarcoglycan alpha)
- SGCB (sarcoglycan beta)
- SGCD (sarcoglycan delta)
- SIRT7 (sirtuin 7)
- SLC6A4 (solute carrier family 6 member 4)
- SLC6A6 (solute carrier family 6 member 6)
- SOD2 (superoxide dismutase 2)
- TBX20 (T-box transcription factor 20)
- TERC (telomerase RNA component)
- TIMP3 (TIMP metallopeptidase inhibitor 3)
- TREX1 (three prime repair exonuclease 1)
- TRIM54 (tripartite motif containing 54)
- TTN (titin)
- ZMPSTE24 (zinc metallopeptidase STE24)
